# cfa-miR-8814

Organism: Canis lupus familiaris
Source: miRDB v6.0
Method: targets predicted by MirTarget, scored from 50 to 100; a score above 80 is most likely real

Predicted targets, score 80 to 90 (29):
ARK2N, BRINP2, CSMD3, ELL2, ELMOD1, GNG12, KCTD13, KIF21A, LOC102152602, MATCAP2, MED6, MLLT3, MTMR10, NEURL2, NLGN1, PPIG, PROX1, RABIF, RASGEF1B, RCHY1, ROBO1, RPGRIP1, SALL1, SEC24C, SESN3,
SLC25A21, SLC25A45, SMAD7, TMEM169

Predicted targets, score 90 to 100 (17):
ABL2 EIF2AK3 TM9SF2 CCDC141 C11H9orf43 DCUN1D1 EXOC6B DCUN1D4 ZFYVE21 MARCKSL1 SRSF1 HTR1F LOC490269 ASH1L ARHGAP20 ADGRL3 SIPA1L1

Transcript models since retired from RefSeq, score 80 or more (98):
- XM_005628184
- XM_844277
- XM_005640363
- XM_005631965
- XM_014118799
- XM_005624820
- XM_005631483
- XM_005623604
- XM_005618655
- XM_014118800
- XM_848618
- XM_005623599
- XM_014112907
- XM_014107737
- XM_005638752
- XM_005640290
- XM_005616963
- XM_005639928
- XM_014119670
- XM_005619807
- XM_005623597
- XM_014113453
- XM_532048
- XM_014110862
- XM_005615393
- XM_014118585
- XM_014115167
- XM_005618657
- XM_014109756
- XM_005618223
- XM_014109752
- XM_005639946
- XM_014110482
- XM_005623606
- XM_005640731
- XM_014118582
- XM_014118825
- XM_005623335
- XM_005628239
- XM_003431530
- XM_014110861
- XM_005623332
- XM_014118586
- XM_014113062
- XM_014118828
- XM_014119087
- XM_005623605
- XM_014122244
- XM_014118830
- XM_546303
- XM_844693
- XM_014118583
- XM_014109751
- XM_005628183
- XM_014113452
- XM_005615394
- XM_014110385
- XM_014118584
- XM_005619039
- XM_005623601
- XM_005628235
- XM_014118588
- XM_014113430
- XM_014118826
- XM_856735
- XM_005638745
- XM_014110383
- XM_005638751
- XM_005637485
- XM_014109754
- XM_014118587
- XM_005639115
- XM_005623602
- XM_014109999
- XM_005623333
- XM_005623595
- XM_853830
- XM_014110384
- XM_014118827
- XM_005627812
- XM_014110418
- XM_544814
- XM_005616962
- XM_014120549
- XM_014119086
- XM_014118801
- XM_005623334
- XM_014119088
- XM_014109750
- XM_005626950
- XM_014115851
- XM_014115336
- XM_014115338
- XM_014116029
- XM_014109753
- XM_014118829
- XM_005623598
- XM_014110429
